Disease: Alzheimer's disease 18
Species: Rattus norvegicus
Database: Rat Genome Database disease ontology annotations
Description: An Alzheimer's disease that has material basis in a mutation in the ADAM10 gene on chromosome 15q21.
Identifier: DOID:0110050
Synonyms: AD18; Alzheimer's disease 18, late onset; Alzheimer disease 18; late-onset Alzheimer disease-18
Parent terms: is a monogenic disease; is a Alzheimer's disease
Evidence codes: ISO sequence orthology

Genes annotated directly (1):
- Adam10 (ADAM metallopeptidase domain 10): ISO from ClinVar PMID:25741868 | susceptibility, ISO from OMIM
